Organism: Homo sapiens
Source: TransmiR v3, ChIP-seq

Level 1: binding at a predicted promoter (16):
hsa-mir-10401, hsa-mir-12124, hsa-mir-12136, hsa-mir-3605, hsa-mir-3648-1, hsa-mir-422a, hsa-mir-4527, hsa-mir-4747, hsa-mir-4783, hsa-mir-4793, hsa-mir-5695, hsa-mir-582, hsa-mir-6724-1, hsa-mir-6724-3, hsa-mir-6765, hsa-mir-7-3

Level 2: binding at a promoter supported by high-throughput data (4):
hsa-mir-4485, hsa-mir-499a, hsa-mir-586, hsa-mir-612

Transcription factor: ZNF3 (zinc finger protein 3)
